Structure: ellipsoid body
Species: Drosophila melanogaster
Database: Alliance of Genome Resources curated wild-type expression
Description: A doughnut shaped synaptic neuropil domain of the central complex of the adult brain that lies just anterior to the fan-shaped body. Its hole (the ellipsoid body canal) points anteriorly and has an axon tract (the anterior bundle) running through it. It is divided into concentric layers and into 16 radial segments, 8 per hemisphere, numbered 1-8 from superior medial to inferior medial (Ito et al., 2014).
Identifier: FBbt:00003678
Synonyms: EB
Parent terms: is a synaptic neuropil domain; part of central body
Child terms with annotated genes: ellipsoid body subdivision (14)

Genes expressed here (113):
- 14-3-3epsilon (14-3-3epsilon): (adult stage, in situ reporter)
- 14-3-3zeta (14-3-3zeta): (adult stage, immunohistochemistry) PMID:8938125
- 2mit (2mit): (adult stage, RNA in situ) PMID:24098788
- 5-HT1A (5-hydroxytryptamine (serotonin) receptor 1A): (adult stage, in situ reporter) PMID:21818550
- 5-HT1B (5-hydroxytryptamine (serotonin) receptor 1B): (adult stage, in situ reporter) PMID:21818550
- 5-HT2A (5-hydroxytryptamine (serotonin) receptor 2A): (adult stage, in situ reporter) PMID:17443822
- 5-HT7 (5-hydroxytryptamine (serotonin) receptor 7): (adult stage, in situ reporter) PMID:36876123; (adult stage, in situ reporter) PMID:21818550
- Alp4 (Alkaline phosphatase 4): (adult stage, in situ reporter) PMID:10628988; (adult stage, in situ reporter) PMID:7619530; 5 more
- Bsg (Basigin): (adult stage, in situ reporter)
- bsk (basket): (adult stage, immunohistochemistry) PMID:20035736
- bun (bunched): (adult stage, in situ reporter)
- CaMKII (Calcium/calmodulin-dependent protein kinase II): (adult stage, RNA in situ) PMID:10403830
- cas (castor): (adult stage, in situ reporter) PMID:11335107
- ccb (central complex broad): (adult stage, in situ reporter) PMID:24605774
- CG1640 (uncharacterized protein): (adult stage, in situ reporter)
- CG6983 (uncharacterized protein): (adult stage, in situ reporter)
- ChAT (Choline acetyltransferase): (adult stage, in situ reporter) PMID:19140035; (adult stage, in situ reporter) PMID:22323813
- cno (canoe): (adult stage, in situ reporter)
- cry (cryptochrome): (adult stage, in situ reporter) PMID:22323813; (adult stage, immunohistochemistry) PMID:18399544
- Cyp6a17 (Cytochrome P450 6a17): (adult stage, in situ reporter) PMID:22216356
- DCP2 (Decapping protein 2): (adult stage, in situ reporter) PMID:23300696
- Dh31 (Diuretic hormone 31): (adult stage, in situ reporter); (adult stage, in situ reporter) PMID:25455031
- Dh44 (Diuretic hormone 44): (adult stage, in situ reporter)
- dlg1 (discs large 1): (adult stage, in situ reporter)
- dnc (dunce): (adult stage, immunohistochemistry) PMID:1848082; (adult stage, in situ reporter)
- Dop1R1 (Dopamine 1-like receptor 1): (adult stage, immunohistochemistry) PMID:20376353; (adult stage, in situ reporter) PMID:27760793; 2 more
- drk (downstream of receptor kinase): (adult stage, in situ reporter)
- dysc (dyschronic): (adult stage, in situ reporter) PMID:22532808; (adult stage, immunohistochemistry) PMID:22532808
- Ets96B (Ets96B): (adult stage, in situ reporter)
- ey (eyeless): (adult stage, in situ reporter) PMID:22323813
- Fas2 (Fasciclin 2): (adult stage, in situ reporter)
- FMRFa (FMRFamide): (adult stage, immunohistochemistry) PMID:21165976; (adult stage, in situ reporter) PMID:10512977
- for (foraging): (adult stage, immunohistochemistry) PMID:17701979; (adult stage, in situ reporter) PMID:23284741
- fz2 (frizzled 2): (adult stage, in situ reporter)
- Gad1 (Glutamic acid decarboxylase 1): (adult stage, in situ reporter) PMID:22323813
- gce (germ cell-expressed bHLH-PAS): (adult stage, in situ reporter) PMID:28522854
- Gfrl (Glial cell line-derived neurotrophic family receptor-like): (adult stage, in situ reporter)
- gish (gilgamesh): (adult stage, immunohistochemistry) PMID:20826312
- Gprk2 (G protein-coupled receptor kinase 2): (adult stage, immunohistochemistry) PMID:9217001
- hec (hector): (adult stage, in situ reporter) PMID:22140564
- Hmgcr (HMG Coenzyme A reductase): (adult stage, immunohistochemistry) PMID:17264888
- Hn (Henna): (adult stage, in situ reporter) PMID:22323813
- homer (homer): (adult stage, immunohistochemistry) PMID:17460067
- hth (homothorax): (adult stage, in situ reporter)
- Inx7 (Innexin 7): (adult stage, immunohistochemistry) PMID:21530256
- kcc (kazachoc): (adult stage, immunohistochemistry) PMID:16943550
- lilli (lilliputian): (adult stage, in situ reporter) PMID:10512977; (adult stage, in situ reporter) PMID:17460067; 1 more
- Lkr (Leucokinin receptor): (adult stage, in situ reporter) PMID:26928065
- lncRNA:let7C (let-7 Complex): (adult stage, in situ reporter) PMID:23160410
- Mef2 (Myocyte enhancer factor 2): (adult stage, in situ reporter) PMID:18446784
- Met (Methoprene-tolerant): (adult stage, in situ reporter) PMID:28522854
- Mi-2 (Mi-2): (adult stage, in situ reporter)
- mir-let7 (let-7): (adult stage, in situ reporter) PMID:23160410
- na (narrow abdomen): (adult stage, immunohistochemistry) PMID:12498692
- Nep2 (Neprilysin 2): (adult stage, in situ reporter)
- Nmdar1 (NMDA receptor 1): (adult stage, immunohistochemistry) PMID:17982450
- NPF (neuropeptide F): (adult stage, in situ reporter) PMID:19837040; (adult stage, in situ reporter) PMID:21165976
- Npl4 (Nuclear protein localization 4): (adult stage, in situ reporter)
- Nrx-IV (Neurexin IV): (adult stage, in situ reporter)
- Oct-TyrR (Octopamine-Tyramine receptor): (adult stage, in situ reporter) PMID:25743690
- orb2 (orb2): (adult stage, immunohistochemistry) PMID:21900268
- pain (painless): (adult stage, in situ reporter) PMID:23247253; (adult stage, in situ reporter) PMID:22073144
- Pdfr (Pigment-dispersing factor receptor): (adult stage, in situ reporter) PMID:19038223; (adult stage, in situ reporter) PMID:19621061
- pdm3 (pou domain motif 3): (pupal stage P7, in situ reporter) PMID:22190420; (pupal stage P5, in situ reporter) PMID:22190420; 5 more
- per (period): (adult stage, in situ reporter) PMID:22323813; (adult stage, in situ reporter) PMID:10842219
- ple (pale): (adult stage, in situ reporter) PMID:24239353; (adult stage, in situ reporter) PMID:19597562; 2 more
- PMCA (plasma membrane calcium ATPase): (adult stage, in situ reporter)
- PyK (Pyruvate kinase): (adult stage, immunohistochemistry) PMID:29477608
- Rab1 (Rab1): (adult stage, in situ reporter) PMID:22844416
- Rab10 (Rab10): (adult stage, in situ reporter) PMID:22844416
- Rab11 (Rab11): (adult stage, in situ reporter) PMID:22844416
- Rab14 (Rab14): (adult stage, in situ reporter) PMID:22844416
- Rab18 (Rab18): (adult stage, in situ reporter) PMID:22844416
- Rab19 (Rab19): (adult stage, in situ reporter) PMID:22844416
- Rab2 (Rab2): (adult stage, in situ reporter) PMID:22844416
- Rab21 (Rab21): (adult stage, in situ reporter) PMID:22844416
- Rab23 (Rab23): (adult stage, in situ reporter) PMID:22844416
- Rab26 (Rab26): (adult stage, in situ reporter) PMID:22844416
- Rab3 (Rab3): (adult stage, in situ reporter) PMID:22844416
- Rab30 (Rab30): (adult stage, in situ reporter) PMID:22844416
- Rab35 (Rab35): (adult stage, in situ reporter) PMID:22844416
- Rab39 (Rab39): (adult stage, in situ reporter) PMID:22844416
- Rab4 (Rab4): (adult stage, in situ reporter) PMID:22844416
- Rab5 (Rab5): (adult stage, in situ reporter) PMID:22844416
- Rab6 (Rab6): (adult stage, in situ reporter) PMID:22844416
- Rab7 (Rab7): (adult stage, in situ reporter) PMID:22844416
- Rab8 (Rab8): (adult stage, in situ reporter) PMID:22844416
- RabX1 (RabX1): (adult stage, in situ reporter) PMID:22844416
- RabX4 (RabX4): (adult stage, in situ reporter) PMID:22844416
- RabX6 (RabX6): (adult stage, in situ reporter) PMID:22844416
- Rdl (Resistant to dieldrin): (adult stage, immunohistochemistry) PMID:18093529; (adult stage, immunohistochemistry) PMID:28632130; 1 more
- robo1 (roundabout 1): (adult stage, immunohistochemistry) PMID:18215236
- rsh (radish): (adult stage, immunohistochemistry) PMID:17088531
- scb (scab): (adult stage, immunohistochemistry) PMID:9461212
- scny (scrawny): (adult stage, in situ reporter)
- scrib (scribble): (adult stage, in situ reporter) PMID:27263975; (adult stage, immunohistochemistry) PMID:27263975
- sgg (shaggy): (adult stage, in situ reporter)
- SIFa (SIFamide): (adult stage, immunohistochemistry) PMID:21165976
- SLC5A11 (Sodium/solute co-transporter-like 5A11): (adult stage, in situ reporter) PMID:23542692
- smid (smallminded): (adult stage, in situ reporter) PMID:10512977
- srl (spargel): (adult stage, in situ reporter)
- stai (stathmin): (adult stage, in situ reporter)
- Swip-1 (Swiprosin-1): (adult stage, in situ reporter)
- TBPH (TAR DNA-binding protein-43 homolog): (adult stage, immunohistochemistry) PMID:23307927
- TER94 (Transitional endoplasmic reticulum 94): (adult stage, western) PMID:9639875
- timeout (timeout): (adult stage, RNA in situ) PMID:20153199
- trio (trio): (adult stage, immunohistochemistry) PMID:10798397
- Trpgamma (Transient receptor potential cation channel gamma): (P-stage, in situ reporter) PMID:35225404
- TyrRII (Tyramine receptor II): (adult stage, in situ reporter) PMID:25743690
- VGAT (Vesicular GABA Transporter): (adult stage, immunohistochemistry) PMID:20435823
- VGlut (Vesicular glutamate transporter): (adult stage, in situ reporter) PMID:18302156; (adult stage, in situ reporter) PMID:22323813; 1 more
- vimar (visceral mesodermal armadillo-repeats): (adult stage, in situ reporter)
- Vmat (Vesicular monoamine transporter): (adult stage, in situ reporter)

Further genes annotated to more specific terms (3):
GABA-B-R2, mGluR, Sytbeta
